GO term: inositol-1,3,4,5,6-pentakisphosphate 2-kinase activity
Species: Danio rerio
Database: Gene Ontology annotations
Description: Catalysis of the reaction: 1D-myo-inositol 1,3,4,5,6-pentakisphosphate + ATP = 1D-myo-inositol hexakisphosphate + ADP + H+.
Identifier: GO:0035299
Synonyms: inositol pentakisphosphate 2-kinase activity
Parent terms: is a inositol pentakisphosphate kinase activity
Aspect: molecular function
Evidence codes: IBA biological aspect of ancestor; IDA direct assay; IEA electronic annotation

Genes annotated directly (1):
- ippk (inositol-pentakisphosphate 2-kinase): enables, IDA PMID:15992547; IEA; IBA
